Organism: Rattus norvegicus
Source: Gene Ontology annotations
Aspect: biological process
Evidence codes: IBA biological aspect of ancestor; IEA electronic annotation

Genes annotated directly (1):
- Rad52 (RAD52 DNA repair protein): involved in, IEA; IBA

Further genes annotated to more specific terms (6):
- Slx4 (SLX4 structure-specific endonuclease subunit)
- Rnf138l1 (ring finger protein 138 like 1)
- Helq (helicase, POLQ-like)
- Slx1b (SLX1 homolog B, structure-specific endonuclease subunit)
- Rbbp8 (RB binding protein 8, endonuclease)
- Rnf138 (ring finger protein 138)

GO term: double-strand break repair via single-strand annealing
Repair of a DSB made between two repeated sequences oriented in the same direction occurs primarily by the single strand annealing pathway. The ends of the break are processed by a 5' to 3' exonuclease, exposing complementary single-strand regions of the direct repeats that can anneal, resulting in a deletion of the unique DNA between the direct repeats.
Identifier: GO:0045002
Parent terms: is a double-strand break repair
Child terms with annotated genes: DNA double-strand break processing involved in repair via single-strand annealing (7)
